microRNA set: dosage compensation
Species: Homo sapiens
Database: miEAA, miRPathDB GO Biological process mature

microRNAs (4):
- hsa-let-7c-3p
- hsa-miR-100-5p
- hsa-miR-30a-3p
- hsa-miR-30e-3p
